NR6A1 (Homo sapiens): relations recorded in curated interaction databases

NR6A1 interacts with DNMT3L (BioGRID) [PMID 24952347]; EFNA4 (BioGRID) [PMID 33961781]; GNB5 (IntAct/HPRD) [PMID 16169070]; MAX (BIND) [PMID 12808131]; MYC (BIND) [PMID 12808131]; NCOA1 (BioGRID) [PMID 23975195]; NCOR1 (HPRD) [PMID 10940306]; NSD1 (BioGRID) [PMID 23975195]; PNKD (BioGRID) [PMID 33961781]; UIMC1 (BioGRID/HPRD) [PMID 12080054].